Organism: Homo sapiens
Source: TFLink, small-scale evidence

Targets (2):
- MUC2 (mucin 2, oligomeric mucus/gel-forming): inferred by curator [TRRUST]; PMID 29087512, 17000673
- HES6 (hes family bHLH transcription factor 6): inferred by curator [TRRUST]; PMID 17826772, 29087512

Transcription factor: ATOH1 (atonal bHLH transcription factor 1)
